GO term: 5-phosphoribose 1-diphosphate biosynthetic process
Species: Mus musculus
Database: Gene Ontology annotations
Description: The chemical reactions and pathways resulting in the formation of 5-phosphoribose 1-diphosphate, also known as 5-phosphoribosyl-1-pyrophosphate.
Identifier: GO:0006015
Synonyms: 5-phosphoribose 1-diphosphate anabolism; 5-phosphoribose 1-diphosphate biosynthesis; 5-phosphoribose 1-diphosphate formation; 5-phosphoribose 1-diphosphate synthesis; 5-phosphoribosyl-1-pyrophosphate biosynthesis; 5-phosphoribosyl-1-pyrophosphate biosynthetic process
Parent terms: is a ribose phosphate biosynthetic process; is a 5-phosphoribose 1-diphosphate metabolic process
Aspect: biological process
Evidence codes: IBA biological aspect of ancestor; IDA direct assay; IEA electronic annotation; IMP mutant phenotype; ISO sequence orthology

Genes annotated directly (6):
- Prps1 (phosphoribosyl pyrophosphate synthetase 1): involved in, IDA PMID:26175007; IBA; IEA
- Prps1l3 (phosphoribosyl pyrophosphate synthetase 1-like 3): involved in, IBA; IEA
- Prps2 (phosphoribosyl pyrophosphate synthetase 2): involved in, IMP (part of pentose-phosphate shunt) PMID:24855946; IDA PMID:26175007; IBA; IEA; 1 more
- Prpsap1 (phosphoribosyl pyrophosphate synthetase-associated protein 1): involved in, IBA
- Prpsap2 (phosphoribosyl pyrophosphate synthetase-associated protein 2): involved in, IBA
- Pygl (liver glycogen phosphorylase): involved in, ISO
